regulation of secretion by cell
Danio rerio, Gene Ontology annotations

Any process that modulates the frequency, rate or extent of secretion by cell.

Identifier: GO:1903530
Synonyms: regulation of cellular secretion
Parent terms: is a regulation of cellular process; is a regulation of secretion
Regulates: regulates secretion by cell
Child terms with annotated genes: regulation of extracellular matrix constituent secretion (2); regulation of glutamate secretion (1); regulation of exocytosis (33); regulation of hormone secretion (22); regulation of neurotransmitter secretion (14); regulation of catecholamine secretion (3); regulation of protein secretion (22); negative regulation of secretion by cell (12); positive regulation of secretion by cell (19)
Aspect: biological process
Evidence codes: IEA electronic annotation

Genes annotated directly (3):
- drd3 (dopamine receptor D3): involved in, IEA
- drd2l (dopamine receptor D2 like): involved in, IEA
- rapgef4a (Rap guanine nucleotide exchange factor 4a): involved in, IEA

Further genes annotated to more specific terms (65):
aacs, adra2a, adra2c, baiap3, cacna1fa, cbarpb, cckar, cckbrb, chga, cplane2, creb3l2, dtnbp1a, fshb, gcga, gcgb, gck, htr1aa, ier3ip1, il1rapl1a, il1rapl1b, lhb, mctp1a, mctp2a, mcu, mtnr1ba,
mtnr1bb, nmba, pofut3, pofut4, rab33bb, rab3b, rab3da, rab3db, rap1ab, rap1b, rfx3, rfx6, rhbdf1a, rhbdf1b, rims3, scamp5a, septin5b, si:ch211-132f19.7, si:dkey-206f10.1, si:dkey-211g8.9, slc38a2, stxbp1a, sv2bb, syt10, syt11a,
syt11b, syt13, syt17, syt1a, syt2a, syt2b, syt3, syt5b, syt6a, syt7a, syt7b, syt9a, tmem181, uqcc2, zgc:63587
